SCMH1 (Homo sapiens): relations recorded in MSigDB transcription factor motif sets

SCMH1 has its expression controlled by GATA1; GCM1; RORA; TFDP1.